Organism: Xenopus laevis
Source: Xenbase phenotype annotations

Genes whose perturbation gives this phenotype (4):
- fzd7.L (frizzled class receptor 7 L homeolog): morpholino injection PMID:23562607
- nav2.S (neuron navigator 2 S homeolog): CRISPR PMID:38152138
- nav2.L (neuron navigator 2 L homeolog): CRISPR PMID:38152138
- fzd7.S (frizzled class receptor 7 S homeolog): morpholino injection PMID:23562607

Phenotype: abnormally decreased coiling of small intestine
Abnormally decreased coiling of the small intestine.
Identifier: XPO:0133350
Synonyms: abnormal decreased small intestine coiling
